# Cation/H+ exchanger

Organism: Homo sapiens
Source: Harmonizome dataset InterPro Predicted Protein Domain Annotations
Set type: protein domain
Association: protein-protein domain associations by sequence similarity to domain signatures
Measurement: association by computational motif search

Genes (14):
- SLC9C1 (solute carrier family 9 member C1)
- SLC9C2 (solute carrier family 9 member C2 (putative))
- SLC9D1 (solute carrier family 9 member D1)
- SLC9A3 (solute carrier family 9 member A3)
- SLC9A4 (solute carrier family 9 member A4)
- SLC9B1 (solute carrier family 9 member B1)
- SLC9B2 (solute carrier family 9 member B2)
- SLC9A6 (solute carrier family 9 member A6)
- SLC9A9 (solute carrier family 9 member A9)
- SLC9A2 (solute carrier family 9 member A2)
- SLC9A5 (solute carrier family 9 member A5)
- SLC9A1 (solute carrier family 9 member A1)
- SLC9A7 (solute carrier family 9 member A7)
- SLC9A8 (solute carrier family 9 member A8)

Link: https://www.ebi.ac.uk/interpro/entry/IPR006153
